# DYSTONIC DISORDER

Organism: Homo sapiens
Source: Enrichr library ClinVar 2025
Set type: genes associated with a disease
Resource: https://www.ncbi.nlm.nih.gov/clinvar/

Genes (18):
- ANO3 (anoctamin 3)
- ATP1A3 (ATPase Na+/K+ transporting subunit alpha 3)
- CASK (calcium/calmodulin dependent serine protein kinase)
- CIZ1 (CDKN1A interacting zinc finger protein 1)
- DCTN1 (dynactin subunit 1)
- DRD2 (dopamine receptor D2)
- GCH1 (GTP cyclohydrolase 1)
- GNAL (G protein subunit alpha L)
- GNB1 (G protein subunit beta 1)
- MRE11 (MRE11 double strand break repair nuclease)
- PJVK (pejvakin)
- PRKRA (protein activator of interferon induced protein kinase EIF2AK2)
- RHOBTB2 (Rho related BTB domain containing 2)
- SATB2 (SATB homeobox 2)
- SETX (senataxin)
- SLC2A1 (solute carrier family 2 member 1)
- TACR1 (tachykinin receptor 1)
- TOR1A (torsin family 1 member A)
